Set: cdk11p58
Species: Homo sapiens
Database: Harmonizome dataset GeneRIF Biological Term Annotations
Set type: biological term
Association: gene-biological term associations from literature-supported statements describing functions of genes
Measurement: association by literature curation

Genes (7):
BCL2, CDK11A, CDK11B, ESR1, PAK1, PLK4, VDR
